Organism: Mus musculus (genes given as human orthologs)
Source: Harmonizome dataset Allen Brain Atlas Adult Mouse Brain Tissue Gene Expression Profiles
Set type: tissue
Association: gene-tissue associations by differential expression of gene across tissues
Measurement: gene expression by in situ hybridization

High expression (688):
RCC2, CIITA, BLTP2, KMT5A, DGKI, LY6D, EIF3H, EHD1, KLHL22, EZH1, UBALD2, BZW1, TIAL1, TNFRSF25, CLVS2, DCAKD, FBXO21, C1QL2, CYP7B1, RSL1D1, SPON1, NDUFS3, CDC23, CERS6, GPR34,
TDP1, SEC24D, ARCN1, BCL7A, EP400, THG1L, TAB2, SLC7A14, MED17, PEA15, PIP5K1A, RANBP6, SLC25A51, WDR64, DNAL4, NOL4L, TRIM11, FNIP2, SETD3, SBF1, CLK4, GPN1, FABP4, HDAC1, WDR43,
PHIP, DBNDD2, ANKH, PDS5A, UBE2D1, RBM15, NXT2, TOGARAM1, VPS13C, REEP2, DHX32, SAFB2, KLHL32, IPPK, TRIM65, LRRTM4, LZTR1, SULT6B1, RASL10A, SORBS1, IFT20, PIAS2, GALNT17, PLK5, ARPC2,
WAC, ZSWIM4, CARMIL1, PABPC5, SF3A3, SENP2, METTL8, VPS45, ZBTB17, MED25, GFOD1, TASOR, TARDBP, FAM163B, NSUN7, TRPC6, RNF169, CWC27, TNF, TTC13, BAG4, MIB2, PROX1, JMJD6, RPRD1A,
SLC44A5, ARV1, CYP2C9, PPFIA2, NSMCE4A, SREK1, ATXN7L2, MAT2A, REV1, SNTB2, POLG, SNX15, CNOT8, NUDT13, ELMO2, MSL2, NOP58, NGRN, ARSJ, IL1RAP, ARL2BP, FBXO24, CRLF1, LCT, SLC66A2,
KYNU, EMG1, KLF13, SHISA9, EIF3A, WDR91, TCP11L2, SH3GL1, TRIT1, BABAM2, PISD, PDZD11, UNC79, DGAT2, EPHA7, DIMT1, DCPS, COPZ2, CPD, GNGT2, NTF3, MTCH1, EDEM2, NEDD8, NSF,
MRPL3, ZKSCAN1, STX5, MTMR12, ELL, SAMM50, OR4Q3, KDM4C, ACOT13, DGKA, CRY1, METTL5, TDO2, TSPAN32, CCDC85A, DDX41, HDGFL2, SIPA1L3, PCGF6, RYR1, TBC1D22A, PRDM5, TSPOAP1, RPL18A, AP3D1,
DSP, PPP1R26, SCN3B, IRAK1BP1, GLRX2, SLC39A6, CYS1, ATL2, CLP1, BPTF, GNG10, ABHD13, PRDM15, RBM26, FOXO1, CBFB, NELL1, FYCO1, MVP, PPP1R13B, YPEL4, SIN3B, DHX40, ST6GALNAC3, RASAL2,
NPRL3, CEL, KATNA1, PCMTD2, AQP3, CHDH, ZPLD1, CRTC1, TRIM32, MRPS9, CD47, SMARCC2, MPHOSPH10, CDH19, PABIR1, ZNF566, CTSF, ERBIN, FYN, TBP, FHIP1A, ZNF235, ANXA6, CCAR1, LAPTM5,
STARD7, TOMM6, ODF1, PPRC1, CBFA2T3, KIAA0232, SPNS2, NOXRED1, ARHGAP20, GATAD2B, TBC1D20, TNRC6C, KCTD6, PTGER3, UMPS, SLITRK3, NARF, UBXN1, YBEY, KDELR1, OR52B2, NFAM1, ZCCHC7, MCM6, MINDY3,
DIXDC1, CCT2, TANC1, C19orf38, SND1, CDC40, OLFM4, SLC4A7, COQ8A, UNC5A, SRSF10, CPSF6, HDAC10, C19orf18, RNF141, RNF114, MMP10, ZSWIM8, ANAPC16, PJA2, UBE2I, HTR4, SPATA2, AGO2, KCNJ3,
CTSA, SYS1, SLC41A2, CPOX, GTPBP10, GON4L, TIA1, MRI1, RNF19A, IFT57, SKIC2, HMG20A, PDE4DIP, KCNU1, DCTN2, CCBE1, SUSD4, ARID4A, LRP2, NEIL1, DPM1, ZNF644, SMARCAD1, TGFBR3, BANF1,
FBH1, PPP6R3, MMD2, INTS13, UQCC4, RFX3, CCDC47, FAM161B, GLIS3, MARK3, DHX33, TNFRSF18, FOXK1, FXN, DAPK1, MSH5, ABHD17C, PSMD14, SMOC2, SHPRH, PTPRS, GID4, ZFPM2, BTC, ERCC6L2,
RELCH, RPL23, MED16, TYK2, FAM110B, SNRPA1, GCDH, B4GALT4, CDH9, KCTD21, TAF2, IL10, PROS1, MAP7D3, NOP2, SEMA5A, PPP2R5D, KCTD4, LYST, ZFAND2B, MTMR1, PPP1R11, SF3B3, NDUFS4, SPAG4,
SCX, MARK2, GRXCR1, ACBD7, OSBPL2, FBXW5, RNASE12, TANGO2, CIB3, HS2ST1, TAF1A, ZNF335, SNAP23, MTG2, ELK1, PTPRE, KLHL2, RNF8, FAM220A, SLF2, SKIC8, DOCK11, XRN1, RRAS2, RGS7,
STX2, NASP, SLC38A5, SPOCK3, ZNF565, CNKSR2, DPF3, SENP3, PPP6R2, TAFA4, VPS13B, YTHDC1, CTTN, MRPL24, TSSK4, DTX3, RPS6KA2, CHCHD3, PNKP, MAP2K4, BRPF1, CNOT3, C2orf81, STON1, MCM4,
ITM2B, KCNJ11, KIAA1191, NTNG2, RNF122, FAM174A, HAUS5, MGA, MED12L, SPATC1L, PRDM11, STXBP6, TFF1, SLC12A6, CDON, SLC29A1, FREY1, THNSL2, MEGF9, TRAPPC14, PCDHGB4, TMEM38A, NUCKS1, RGS16, SPRED2,
SMARCD1, ARAP3, SACK1G, RAB40B, RIT1, TTC28, NT5DC3, BANP, VEGFD, IFITM5, NPR2, FUCA1, DOT1L, RPL27A, ARL5B, POU4F3, ISLR2, SSRP1, IFNB1, PRSS33, USP13, GTSF1, MFAP3, UBP1, CSF2RA,
NAA40, EME1, PKP2, NUP133, LMNB2, LRP1B, NDUFAF3, SYNE4, MPRIP, SMAD3, METAP2, MED13, HNRNPH1, NCOA3, TTLL6, ZBTB39, R3HDM4, SAXO5, ZNF646, RBM12B, AGFG1, LINGO2, DHRS7B, EHMT1, ORAI2,
CCDC12, POP7, MLLT3, RIN1, LRRTM1, CHFR, TMEM108, GGT7, COXFA4L2, TRIM44, STAG2, NUP37, CAVIN3, AREL1, NMT1, YOD1, CDC42BPA, C2CD5, BMPR1A, JMJD1C, ANKRD40, PUF60, TIMMDC1, ARHGAP39, FAF2,
MADD, GPR162, WIPI1, CNEP1R1, ST18, SRRT, MICAL2, UGGT2, TSEN2, SAP30BP, NUDT3, ACTL9, CDKL3, ITGA7, DMRTA1, IP6K2, FNDC4, RAB8B, MTDH, SH3BP5, SLC24A3, ZC3H11A, DKK1, RALGAPA2, CADM2,
TXK, SLC25A53, INF2, GABRA5, GPR12, ATP6V0A2, MPP2, CAP2, UBALD1, THBS3, MTFP1, DERL1, MEIOC, CRMP1, NHLRC3, PYGB, NFKBIL1, MEIOB, GMPPA, IQGAP2, KHDRBS1, PLEKHG5, OTUB2, CCAR2, RINT1,
RAMP3, DUSP12, MECP2, SEPTIN10, RICTOR, MTERF1, CZIB, LRRC7, JDP2, DPY19L2, PKDREJ, MSL1, FITM1, CLOCK, GRID2IP, MRPS15, STX12, FBXO25, FRY, NTNG1, VPS16, SCNN1A, FAM135B, ADAMDEC1, WBP11,
FLAD1, TNIK, TELO2, C7orf25, ARHGEF25, HEY1, LIN37, ZNF189, PLEKHA2, KCTD5, PTPRJ, PTCHD4, ANAPC1, CENPI, MFSD8, ZCCHC18, TNFAIP6, MYNN, C6orf62, TMEM150C, RBM22, SHC1, RDH16, FCER1A, MB21D2,
SYDE1, KLC3, MAS1, ARK2N, TNNT1, CDK6, CNOT10, COX20, TTC36, CACNA1C, CAPN13, BOP1, AKR1C4, CCR10, CHML, CSTF2T, CHORDC1, NLN, ITIH4, PIP5K1B, ENPP4, ADARB1, VGLL2, CTNND1, VPS4B,
CXXC1, HHAT, ZMAT4, FOXC1, IL1R1, AMER3, BAZ1B, PCGF3, BOD1L1, ELP2, PPP4R3B, BPIFB3, FST, RBM20, KMT2C, ARL8A, CXCL6, SMARCD2, ADGRF5, RPS15A, KCNC2, MRPL11, TAFA2, NSMF, WDFY1,
LRFN5, NR3C2, FHIP2A, LRRN2, MGAT3, PTPN3, HEPHL1, LHFPL2, SPATA2L, SLC25A42, RPL17, DRD3, DUSP4, TXNDC9, NOB1, ROBO3, ARL6IP1, PDCD2L, CDK7, GPBP1, ADGRB3, FAT4, CTBP2, VPS35, U2SURP,
RAP2B, ADAMTS17, SMAD4, KLRG2, RNF112, LY86, RTN1, GPC4, SH2D6, ADAMTS20, IL18R1, CFP, KIRREL3

Low expression (429):
SYNC, IFIT1, CFAP58, CCDC54, PLET1, GPRIN2, TRARG1, COX4I2, LOC81691, SLC25A31, RAB22A, RIOK1, CMC2, RUBCNL, CYP2U1, RHBDF1, SUPT6H, POLH, ACACB, ABCB4, CCDC83, FAM76B, ALKBH1, FRG1, EDEM1,
LRRC27, ART3, RGSL1, SLC33A1, ARHGAP26, CCL1, TLX2, ZBTB21, ELOC, SMPD1, SLC7A5, ANXA4, LYZL4, PLAAT5, UBL5, CFAP68, CEACAM19, ALDH1L2, CPTP, NDUFAF2, IMPA2, PON3, CFAP65, SLC5A11, HMOX1,
OMG, SLC51A, CA13, CDC42BPG, SDF2, ZNF208, AVL9, SNRPD2, OS9, REG1A, LYPD4, BLOC1S1, HDAC4, DRC10, HOXB13, NYNRIN, CERCAM, TCP11L1, PLAAT1, TMEM255B, ALPG, PDIA2, SLC27A2, ARHGDIG, PALB2,
JAM2, GUCY2C, TMEM117, FGF6, THTPA, ORMDL2, CNTLN, RIDA, EPB41L5, RFXANK, DND1, CYP24A1, TSC22D1, POU2AF3, GSTA3, SEMA3A, SLC24A5, SCAMP3, BLTP3A, ANKUB1, CBLC, DCAF10, ETNK2, ANKK1, TAS2R4,
C8orf82, NUCB1, TFF3, GHRH, NDUFC2, DNAJB12, CEP41, ATP5IF1, ITGA2B, CDHR2, PCSK9, PID1, L3HYPDH, NDP, TRAPPC4, GASK1A, LAIR1, CNIH1, MAEL, AKAP7, RPAP1, CLDN9, CRIPTO, OSBPL1A, PIK3C2A,
MSH4, MAPK15, BTK, DBT, ZNF879, CYB5R1, DMAC2, FILIP1, COA4, DAD1, BOC, TAX1BP1, ZDHHC2, GREB1L, USP35, NR2F2, RNF223, RPN1, WEE2, LAT2, TMEM120B, UFSP1, PDIA3, FBXO44, NSUN6,
ADAM19, SUPT3H, MTOR, ZDHHC19, ASB9, CLU, SCPEP1, ESS2, ZKSCAN8, ARL5A, DNAAF6, TMEM185A, HSD17B10, AKR1C3, TSHZ2, ODF2L, BIVM, IBSP, FFAR4, CLYBL, TRHR, NTRK2, ITGA10, C10orf88, ZNF618,
NPFF, DNER, VPS37A, MTAP, KRT84, BCR, SELENOT, DTNBP1, MPL, DHH, AGTR1, TMCC2, MYCT1, CLCC1, CNR1, MORN3, OAS1, DNAH6, GHRL, ZBED5, TADA2A, ACTR3, INSL5, TAS2R13, SLC5A7,
FGF4, SEC24A, ANKRD29, NAGK, EFHD2, ERAP1, NCAPG, SMPX, LRIT1, GTF2B, SCNN1G, TNS4, HOXB1, LGALS3, ACSL5, CDKN1A, SH3RF1, EPB42, MOB3B, ZCWPW2, ZNF518A, MRPL37, SBNO1, CYTH4, FOSL1,
CD300LG, EMC6, RIPPLY3, DMWD, KCNT1, ITGAD, CASKIN1, SKAP1, CUL4A, GARIN5A, ZNF688, MPPE1, RRAGC, ACCS, KRT17, NUDT16, ANKRD60, PEX11B, HLCS, LOC100132146, PCDHGA2, HACD1, NR5A1, AOX1, ADAMTS10,
REX1BD, CDHR3, CXCL16, ARL2, TMPRSS5, SLC49A4, BIRC2, GSPT2, GNG11, PFKFB3, TMEM121, TAS2R41, MGARP, PLBD1, HS3ST2, ADAMTSL2, CTSB, AFF1, SRXN1, ANKRD28, MEIG1, BSG, PIGK, PPP2R2B, UTRN,
PUSL1, CDC34, MS4A6A, SFXN3, LGMN, NDFIP2, GZMH, MYOZ1, PLA2G6, SGSM1, CMTM4, ATP5F1A, NAALAD2, CHP1, YIF1A, FUT4, C12orf60, HSPA4, REST, CFAP54, RPP21, ING5, PARM1, ZSWIM3, KGD4,
FBXO46, DDX3X, ATG2A, CCL22, TMEM94, CAMKMT, MGAM, LMBR1L, XCR1, PADI4, PARP4, IDS, EDA2R, HOXA6, MSH2, URGCP, SSR4, GMFB, BNIP3L, DLST, KCNK13, SLBP, FOXD3, CDC50A, ZMYND10,
ABHD8, FBLN7, LASP1, CREBZF, RAX, SERPINA5, SCARB2, ATAD2B, RNF224, IGF1, MEST, GARIN2, ABCC6, CDKL4, APOL2, CHCHD10, AFP, PTCD2, PLEKHB2, LMX1B, SPCS2, RIOX2, SRGAP3, PSMC6, TMEM192,
NCKIPSD, MIGA1, SPG7, NUDCD3, PCSK1, ITFG2, SIT1, KLF1, PAPOLA, DNAH14, TNPO1, HSD17B14, LRRC18, PRXL2B, DENND3, ALDH1A3, SYT4, ZBTB42, SEL1L, ROPN1L, G6PC3, MIF, TMEM160, GAD2, SLCO1A2,
MRGPRX2, CEBPE, SYTL5, ITFG1, MAPK12, NOTCH4, NDST2, YES1, CREB3L2, DGKQ, HSD17B2, PIGV, LRRC63, SPRR1A, NDUFAF5, MMP11, MAN1A1, PKIG, SHQ1, EEF1E1, PTGES3, VWA5A, GOLGA5, TRIM66, DDX11,
ATP6V1C1, HMGXB3, DBNL, FANCD2OS, S100A8, TCF25, QNG1, GOLGA7B, NUP210, VPREB3, CLEC5A, CAPSL, NCOA7, PGD, CFAP206, ENTPD5, IQSEC3, MRPL13, ORMDL3, RRAGB, MSRB3, HSPBP1, ATP6V1A, WFS1, GHDC,
SNORC, AMFR, CD207, DENND4A

Set: anterior pretectal nucleus, dorsal superficial part
